rno-miR-3559-3p
Rattus norvegicus, miRDB v6.0

Method: targets predicted by MirTarget, scored from 50 to 100; a score above 80 is most likely real

Predicted targets, score 80 to 90 (22):
Slc5a7, Efcab3, Ocrl, Pard6b, Sucla2, Csde1, Pwwp2a, Cd5l, Rere, Csn2, Plpp5, Ift70b, Cyp4f18, Ube3a, Arl6ip6, Zfp652, Camk2b, Sorbs2, Hibadh, Nudcd2, Thsd7b, Slc16a10

Predicted targets, score 90 to 100 (7):
Cdc42bpa, Gins2, Grin3a, Mthfd2l, Rdh14, St6galnac3, Tdrd7
